Organism: Homo sapiens
Source: Harmonizome dataset TISSUES Text-mining Tissue Protein Expression Evidence Scores
Set type: tissue
Association: protein-tissue associations from automated text-mining of biomedical literature
Measurement: association by text-mining

Genes (113):
- MARF1 (meiosis regulator and mRNA stability factor 1)
- SOSTDC1 (sclerostin domain containing 1)
- LBX2 (ladybird homeobox 2)
- GLIS1 (GLIS family zinc finger 1)
- FABP9 (fatty acid binding protein 9)
- PVALB (parvalbumin)
- RICTOR (RPTOR independent companion of MTOR complex 2)
- CNGA1 (cyclic nucleotide gated channel subunit alpha 1)
- FLII (FLII actin remodeling protein)
- COX5A (cytochrome c oxidase subunit 5A)
- KREMEN1 (kringle containing transmembrane protein 1)
- CIC (capicua transcriptional repressor)
- NES (nestin)
- PRSS12 (serine protease 12)
- ID4 (inhibitor of DNA binding 4)
- CALCA (calcitonin related polypeptide alpha)
- PDSS1 (decaprenyl diphosphate synthase subunit 1)
- SMARCE1 (SWI/SNF related BAF chromatin remodeling complex subunit E1)
- FOS (Fos proto-oncogene, AP-1 transcription factor subunit)
- DGKZ (diacylglycerol kinase zeta)
- SDC1 (syndecan 1)
- ID3 (inhibitor of DNA binding 3)
- PTPRG (protein tyrosine phosphatase receptor type G)
- SERPINE2 (serpin family E member 2)
- BMAL1 (basic helix-loop-helix ARNT like 1)
- LBX1 (ladybird homeobox 1)
- TRPS1 (transcriptional repressor GATA binding 1)
- SYP (synaptophysin)
- CXXC5 (CXXC finger protein 5)
- TNC (tenascin C)
- BHLHE22 (basic helix-loop-helix family member e22)
- HOXD11 (homeobox D11)
- ATP5PF (ATP synthase peripheral stalk subunit F6)
- TRPV1 (transient receptor potential cation channel subfamily V member 1)
- HOXC8 (homeobox C8)
- HOXC13 (homeobox C13)
- TCEA1 (transcription elongation factor A1)
- NPY (neuropeptide Y)
- ZNF185 (zinc finger protein 185 with LIM domain)
- GDF5 (growth differentiation factor 5)
- OTX1 (orthodenticle homeobox 1)
- GAP43 (growth associated protein 43)
- ALDH5A1 (aldehyde dehydrogenase 5 family member A1)
- IGLL5 (immunoglobulin lambda like polypeptide 5)
- VCAN (versican)
- SLC1A6 (solute carrier family 1 member 6)
- TLE5 (TLE family member 5, transcriptional modulator)
- FGF2 (fibroblast growth factor 2)
- BDNF (brain derived neurotrophic factor)
- HOXD13 (homeobox D13)
- ABCE1 (ATP binding cassette subfamily E member 1)
- SGPL1 (sphingosine-1-phosphate lyase 1)
- IGF1 (insulin like growth factor 1)
- FGF5 (fibroblast growth factor 5)
- SLC17A8 (solute carrier family 17 member 8)
- TNR (tenascin R)
- GAD1 (glutamate decarboxylase 1)
- ST14 (ST14 transmembrane serine protease matriptase)
- POU4F1 (POU class 4 homeobox 1)
- FABP7 (fatty acid binding protein 7)
- GLI1 (GLI family zinc finger 1)
- GREM2 (gremlin 2, DAN family BMP antagonist)
- STOM (stomatin)
- RAB8A (RAB8A, member RAS oncogene family)
- SIK1 (salt inducible kinase 1)
- APBB1 (amyloid beta precursor protein binding family B member 1)
- SCX (scleraxis bHLH transcription factor)
- SOX10 (SRY-box transcription factor 10)
- LRP6 (LDL receptor related protein 6)
- HOXD9 (homeobox D9)
- KRT15 (keratin 15)
- NRCAM (neuronal cell adhesion molecule)
- TBX5 (T-box transcription factor 5)
- FOXN1 (forkhead box N1)
- TACR1 (tachykinin receptor 1)
- PTGS1 (prostaglandin-endoperoxide synthase 1)
- TAC1 (tachykinin precursor 1)
- APOD (apolipoprotein D)
- RAB3A (RAB3A, member RAS oncogene family)
- KRT20 (keratin 20)
- RIPK1 (receptor interacting serine/threonine kinase 1)
- TMSB4X (thymosin beta 4 X-linked)
- HOXA9 (homeobox A9)
- EPHB3 (EPH receptor B3)
- MBP (myelin basic protein)
- FGF1 (fibroblast growth factor 1)
- SOCS2 (suppressor of cytokine signaling 2)
- EPHA4 (EPH receptor A4)
- GRIK1 (glutamate ionotropic receptor kainate type subunit 1)
- NGF (nerve growth factor)
- P2RX1 (purinergic receptor P2X 1)
- MYBPC1 (myosin binding protein C1)
- GDNF (glial cell derived neurotrophic factor)
- ABAT (4-aminobutyrate aminotransferase)
- P2RX3 (purinergic receptor P2X 3)
- TXNRD2 (thioredoxin reductase 2)
- OTX2 (orthodenticle homeobox 2)
- NOTCH2NLA (notch 2 N-terminal like A)
- ID2 (inhibitor of DNA binding 2)
- NOTCH2 (notch receptor 2)
- FN1 (fibronectin 1)
- NDUFB11 (NADH:ubiquinone oxidoreductase subunit B11)
- TFF3 (trefoil factor 3)
- CDK2 (cyclin dependent kinase 2)
- NPS (neuropeptide S)
- P2RY2 (purinergic receptor P2Y2)
- TGFBR2 (transforming growth factor beta receptor 2)
- FLT3 (fms related receptor tyrosine kinase 3)
- TH (tyrosine hydroxylase)
- CAV1 (caveolin 1)
- CALB2 (calbindin 2)
- SHH (sonic hedgehog signaling molecule)
- CALB1 (calbindin 1)

Set: vibrissa
1. One of the specialized or tactile hairs which grow about the nostrils, or on other parts of the face, in many animals, as the so-called whiskers of the cat, and the hairs of the nostrils of man. 2. The bristlelike feathers near the mouth of many birds. (BRENDA Tissue and Enzyme Source Ontology, BTO_0003488)
